BIM-BCL-2 complex (GO:0097141)
Mus musculus, miEAA, GO Annotations indirect mature

microRNAs (25):
mmu-miR-3071-5p, mmu-miR-466i-3p, mmu-miR-466l-5p, mmu-miR-500-3p, mmu-miR-362-3p, mmu-miR-338-5p, mmu-miR-17-5p, mmu-miR-9-5p, mmu-miR-24-3p, mmu-miR-466q, mmu-miR-501-3p, mmu-miR-29b-3p, mmu-miR-1188-5p, mmu-miR-1941-5p, mmu-miR-466k, mmu-miR-541-5p, mmu-miR-466d-5p, mmu-miR-344c-3p, mmu-miR-466i-5p, mmu-miR-10a-5p, mmu-miR-344-3p, mmu-miR-878-5p, mmu-miR-654-3p, mmu-miR-329-3p, mmu-miR-106b-5p
